Organism: Homo sapiens
Source: Enrichr library PFOCR Pathways 2023
Set type: genes read from a pathway figure of a published paper
Resource: https://pfocr.wikipathways.org/

Genes (11):
- EGFR (epidermal growth factor receptor)
- EGR1 (early growth response 1)
- F3 (coagulation factor III, tissue factor)
- GPI (glucose-6-phosphate isomerase)
- HDAC4 (histone deacetylase 4)
- MTOR (mechanistic target of rapamycin kinase)
- PIGQ (phosphatidylinositol glycan anchor biosynthesis class Q)
- PTEN (phosphatase and tensin homolog)
- TF (transferrin)
- TRF
- USF1 (upstream transcription factor 1)

Gene list: PMC4259953 F3
Study: PMC4259953
